# MP_INCREASED_KLRG1_POSITIVE_NK_CELL_NUMBER

Organism: Mus musculus
Source: MSigDB 2026.2.Mm, Mammalian Phenotype Ontology

increase in the number of KLRG1 positive NK cells that represent a maturation subset of NK cells and is linked to NK cell proliferation

Members (7):
Arhgef1, Bach2, Clpp, Cog6, Fbxw26, Ncf2, Tmem127

Exact source: MP:0012767
